Disease: Clinodactyly of the 2nd toe
Species: Homo sapiens
Database: DisGeNET, all sources
UMLS: C4021620
Class: Anatomical Abnormality

Score 0.1 to 0.3 (32):
- AGTR2 (angiotensin II receptor type 2)
- CLCN4 (Cl-/H+ antiporter 4)
- DLG3 (discs large MAGUK scaffold protein 3)
- DMD (dystrophin)
- ACSL4 (acyl-CoA synthetase long chain family member 4)
- GDI1 (GDP dissociation inhibitor 1)
- HCFC1 (host cell factor C1)
- MECP2 (methyl-CpG binding protein 2)
- PAK3 (p21 (RAC1) activated kinase 3)
- RPS6KA3 (ribosomal protein S6 kinase A3)
- SYP (synaptophysin)
- TSPAN7 (tetraspanin 7)
- ZNF711 (ZFX family zinc finger ZNF711)
- ZNF41 (zinc finger protein 41)
- USP9X (ubiquitin specific peptidase 9 X-linked)
- ARHGEF6 (Rac/Cdc42 guanine nucleotide exchange factor 6)
- FRMPD4 (FERM and PDZ domain containing 4)
- MED12 (mediator complex subunit 12)
- MID2 (midline 2)
- IL1RAPL1 (interleukin 1 receptor accessory protein like 1)
- CNKSR2 (connector enhancer of kinase suppressor of Ras 2)
- IQSEC2 (IQ motif and Sec7 domain ArfGEF 2)
- FTSJ1 (FtsJ RNA 2'-O-methyltransferase 1)
- STEEP1 (STING1 ER exit protein 1)
- UPF3B (UPF3B regulator of nonsense mediated mRNA decay)
- ALG13 (ALG13 UDP-N-acetylglucosaminyltransferase subunit)
- SLC9A7 (solute carrier family 9 member A7)
- RAB39B (RAB39B, member RAS oncogene family)
- PTCHD1 (patched domain containing 1)
- ARX (aristaless related homeobox)
- ZNF81 (zinc finger protein 81)
- USP27X (ubiquitin specific peptidase 27 X-linked)
